Organism: Homo sapiens
Source: Enrichr library CellMarker Augmented 2021
Set type: marker genes of a cell type
Resource: http://biocc.hrbmu.edu.cn/CellMarker/

Genes (98):
AGR2, ALDH3B2, AP1M2, ARHGAP8, ARHGEF16, ARHGEF35, ATP2C2, B3GNT3, BICDL2, BSPRY, C11orf52, C1orf116, C1orf210, C6orf132, CAPN13, CBLC, CDC42BPG, CDC50B, CDH1, CDH3, CDS1, CGN, CHMP4C, CLDN3, CLDN4,
CLDN7, CRB3, DSP, EHF, ELF3, EPCAM, EPHA1, EPN3, EPPK1, ERBB3, ESRP1, ESRP2, EVPL, F11R, FAM110C, FTLP14, FUT3, FXYD3, GOLT1A, GRB7, GRHL2, GRHL3, HOOK1, ILDR1, IRF6,
KDF1, KRT19, KRT8, LAD1, LLGL2, LSR, MAL2, MARVELD2, MARVELD3, MPZL2, MYH14, MYO5B, MYO5C, NECTIN4, OCLN, OVOL1, OVOL2, PATJ, PKP3, PLEKHG6, PPL, PROM2, PRR15L, PRSS22, PRSS8,
RAB17, RAB25, RBBP8NL, RIPK4, S100A14, SACK1B, SACK1F, SCNN1A, SLC44A4, SLC52A3, SOWAHB, SPINT1, SPINT2, ST14, STAP2, TACSTD2, TJP3, TMC4, TMEM125, TMEM184A, TMPRSS2, TSPAN1, VWA2

Gene list: Epithelial cell:Amniotic Membrane
